# Caspase recruitment domain containing (CARD)

Organism: Homo sapiens
Source: HGNC gene groups

Caspase recruitment domains, or Caspase activation and recruitment domains ( CARDs ), are interaction motifs found in a wide array of proteins, typically those involved in processes relating to inflammation and apoptosis. These domains mediate the formation of larger protein complexes via direct interactions between individual CARDs. CARD domains are found on a strikingly wide range of proteins, including helicases, kinases, mitochondrial proteins, caspases, and other cytoplasmic factors.

Members (31):
- APAF1 (apoptotic peptidase activating factor 1)
- BCL10 (BCL10 immune signaling adaptor)
- BIRC2 (baculoviral IAP repeat containing 2)
- BIRC3 (baculoviral IAP repeat containing 3)
- CARD10 (caspase recruitment domain family member 10)
- CARD11 (caspase recruitment domain family member 11)
- CARD14 (caspase recruitment domain family member 14)
- CARD16 (caspase recruitment domain family member 16)
- CARD18 (caspase recruitment domain family member 18)
- CARD19 (caspase recruitment domain family member 19)
- CARD6 (caspase recruitment domain family member 6)
- CARD8 (caspase recruitment domain family member 8)
- CARD9 (caspase recruitment domain family member 9)
- CASP1 (caspase 1)
- CASP12 (caspase 12 (gene/pseudogene))
- CASP2 (caspase 2)
- CASP4 (caspase 4)
- CASP5 (caspase 5)
- CASP9 (caspase 9)
- CRADD (CARD and death domain containing adaptor protein)
- IFIH1 (interferon induced with helicase C domain 1)
- MAVS (mitochondrial antiviral signaling protein)
- NLRC4 (NLR family CARD domain containing 4)
- NLRP1 (NLR family pyrin domain containing 1)
- NOD1 (nucleotide binding oligomerization domain containing 1)
- NOD2 (nucleotide binding oligomerization domain containing 2)
- NOL3 (nucleolar protein 3)
- PYCARD (PYD and CARD domain containing)
- QRICH1 (glutamine rich 1)
- RIGI (RNA sensor RIG-I)
- RIPK2 (receptor interacting serine/threonine kinase 2)

Identifier: HGNC group 959
